B-WICH complex (GO:0110016)
Mus musculus, miEAA, GO Annotations indirect mature

microRNAs (40):
mmu-miR-3065-5p, mmu-miR-3473d, mmu-miR-466q, mmu-miR-665-3p, mmu-let-7b-5p, mmu-miR-223-3p, mmu-miR-1251-5p, mmu-miR-384-3p, mmu-miR-344f-3p, mmu-miR-26a-5p, mmu-miR-1195, mmu-miR-425-5p, mmu-miR-743b-3p, mmu-miR-3082-5p, mmu-miR-1199-5p, mmu-miR-1946a, mmu-miR-181a-5p, mmu-miR-1955-5p, mmu-miR-362-3p, mmu-miR-706, mmu-miR-3089-5p, mmu-miR-541-5p, mmu-miR-674-5p, mmu-miR-298-5p, mmu-miR-804,
mmu-miR-1933-3p, mmu-miR-378a-3p, mmu-miR-339-5p, mmu-miR-709, mmu-miR-329-3p, mmu-miR-99a-5p, mmu-miR-136-5p, mmu-miR-1903, mmu-miR-692, mmu-miR-19b-3p, mmu-miR-546, mmu-miR-10b-5p, mmu-miR-876-5p, mmu-miR-10a-5p, mmu-miR-743a-3p
